Creb3 (cAMP responsive element binding protein 3)
Mus musculus, TFLink, small- and large-scale evidence

Targets (2):
- Apoa4 (apolipoprotein A-IV)
- Herpud1 (homocysteine-inducible, endoplasmic reticulum stress-inducible, ubiquitin-like domain member 1)
